Organism: Homo sapiens
Source: miEAA, miRPathDB GO Biological process mature

microRNAs (1):
- hsa-miR-8053

microRNA set: organophosphate catabolic process
